Organism: Mus musculus
Source: miEAA, miRWalk GO mature

microRNAs (23):
- mmu-let-7b-5p
- mmu-miR-200b-3p
- mmu-miR-15a-5p
- mmu-miR-20a-5p
- mmu-miR-425-5p
- mmu-miR-215-5p
- mmu-miR-34b-5p
- mmu-miR-26a-5p
- mmu-miR-141-3p
- mmu-miR-200c-3p
- mmu-miR-9-5p
- mmu-miR-106b-5p
- mmu-miR-301b-3p
- mmu-miR-192-5p
- mmu-miR-324-3p
- mmu-miR-429-3p
- mmu-miR-181a-5p
- mmu-miR-200a-3p
- mmu-miR-17-5p
- mmu-miR-1a-3p
- mmu-miR-758-3p
- mmu-miR-19b-3p
- mmu-miR-122-5p

microRNA set: GO0048598 embryonic morphogenesis
